Organism: Homo sapiens
Source: Harmonizome dataset Reactome Pathways 2024
Set type: pathway
Association: protein-pathway associations from curated pathways
Measurement: association by literature curation

Genes (12):
IL2, IL2RA, IL2RB, IL2RG, JAK1, JAK3, LCK, PTK2B, SHC1, STAT5A, STAT5B, SYK

Gene list: Interleukin-2 signaling
Link: https://reactome.org/PathwayBrowser/#/R-HSA-9020558
